GO term: maintenance of protein location in mitochondrion
Species: Macaca mulatta
Database: Gene Ontology annotations
Description: Any process in which a protein is maintained in a specific location in a mitochondrion, and is prevented from moving elsewhere.
Identifier: GO:0072656
Parent terms: is a maintenance of protein localization in organelle; part of protein localization to mitochondrion
Aspect: biological process
Evidence codes: IEA electronic annotation

Genes annotated directly: involved in, IEA (5):
TSPO, HK1, HK2, AKT1, PINK1
